GO term: regulation of backward locomotion
Species: Caenorhabditis elegans
Database: Gene Ontology annotations
Description: Any process that modulates the speed, mechanical force, or rhythm of the posterior movement of an organism.
Identifier: GO:0043058
Parent terms: is a regulation of locomotion
Regulates: regulates backward locomotion
Child terms with annotated genes: positive regulation of backward locomotion (4)
Aspect: biological process
Evidence codes: IGI genetic interaction; IMP mutant phenotype

Genes annotated directly (10):
- bar-1 (Beta-catenin/armadillo-related protein 1): involved in, IMP PMID:11063687
- stn-1 (Syntrophin-1): involved in, IMP PMID:14499607
- ubr-1 (E3 ubiquitin-protein ligase ubr-1): involved in, IMP PMID:29649217
- glr-1 (Glutamate receptor 1): involved in, IGI with egl-3 (happens during response to mechanical stimulus) PMID:11717360; IMP PMID:22252129
- pag-3 (Zinc finger protein GFI1 homolog pag-3): involved in, IMP PMID:11923211
- egl-3 (Neuroendocrine convertase 2): involved in, IGI with lin-10 (happens during response to mechanical stimulus) PMID:11717360; IGI with glr-1 (happens during response to mechanical stimulus) PMID:11717360
- fax-1 (Nuclear hormone receptor family member fax-1): involved in, IMP PMID:16183052
- ace-3 (Carboxylic ester hydrolase): involved in, IGI with ace-1 PMID:3272166; IGI with ace-2 PMID:3272166
- unc-26 (Synaptojanin): involved in, IMP PMID:10931870
- lin-10 (Protein lin-10): involved in, IGI with egl-3 (happens during response to mechanical stimulus) PMID:11717360

Further genes annotated to more specific terms (1):
- eat-4 (Major facilitator superfamily (MFS) profile domain-containing protein;putative vesicular glutamate transporter eat-4)
